# calcium channel regulator activity (GO:0005246)

Organism: Caenorhabditis elegans
Source: WormEnrichr library GO Molecular Function GeneRIF Predicted zscore
Set type: genes predicted for the term from their co-expression with genes already linked to it

Genes (200):
abts-3, acy-1, acy-3, aex-3, ajm-1, apa-2, arcp-1, atgp-1, B0198.3, bam-2, bug-1, C29H12.6, camt-1, ccb-1, cdh-1, cdh-9, cdk-14, cest-19, cfi-1, che-12, che-2, che-3, ckr-2, cla-1, clip-1,
cmk-1, cpna-5, ctbp-1, cutl-26, daf-5, ddr-2, deb-1, dep-1, dgk-1, dgk-5, dlk-1, dop-5, dyc-1, dys-1, egl-10, egl-19, egl-2, egl-30, egl-8, ephx-1, exc-5, exc-7, exp-2, F10E7.9, F10G8.8,
F14B8.5, F21D12.3, F25F8.1, F26F12.3, F28E10.1, F32B5.7, F42C5.9, F54C8.6, F54E4.3, feh-1, fln-2, fmil-1, frm-3, gbb-1, gfrl-1, gid-2, gogo-1, gpa-7, gpb-1, H10E21.5, H11E01.3, hda-4, hif-1, hlb-1, hlh-30,
ilcr-1, inx-1, jac-1, jip-1, jnk-1, jph-1, K05F1.6, K09F5.6, kcc-2, kin-1, kin-2, kin-29, kin-36, klp-4, lad-2, ldb-1, lev-10, lgc-39, lim-9, lin-14, lin-17, lin-2, lin-59, lrch-1, madd-2,
madd-4, magi-1, mapk-15, max-1, mec-1, mig-39, mpz-1, nca-2, ncam-1, ncx-2, nep-11, nep-21, nhr-1, nhr-3, nlg-1, nlr-1, nrx-1, olrn-1, par-1, pde-4, pef-1, pitp-1, plc-1, plx-2, ptl-1,
ptp-1, ptp-3, qui-1, rbf-1, rgs-6, rhgf-1, rig-1, rig-3, rpm-1, rpy-1, rrc-1, sad-1, sem-4, sipa-1, slo-1, sma-9, spc-1, spv-1, sup-37, syd-1, syd-9, syg-1, T13H5.1, T23F2.2, T28D6.4,
tag-278, tax-6, tmc-1, tom-1, tpa-1, trk-1, ttx-1, tub-2, twk-2, uig-1, unc-1, unc-10, unc-103, unc-104, unc-13, unc-14, unc-16, unc-18, unc-2, unc-33, unc-36, unc-41, unc-43, unc-44, unc-51,
unc-53, unc-68, unc-7, unc-70, unc-73, unc-79, unc-80, unc-82, unc-86, unc-9, W03G11.4, wdfy-3, wdr-62, Y39G10AR.11, Y43F8C.3, Y54G2A.26, Y64G10A.7, Y73F8A.5, Y97E10AR.1, zag-1, zfh-2, zfp-1, ZK265.7, ZK287.1, zoo-1
